# aldehyde dehydrogenase [NAD(P)+] activity

Organism: Sus scrofa
Source: Gene Ontology annotations
Aspect: molecular function
Evidence codes: IEA electronic annotation

Catalysis of the reaction: an aldehyde + NAD(P)+ + H2O = an acid + NAD(P)H + H+.

Genes annotated directly: enables, IEA (6):
- ALDH1A3 (aldehyde dehydrogenase 1 family member A3)
- ALDH3A2 (aldehyde dehydrogenase 3 family member A2)
- ALDH1B1 (aldehyde dehydrogenase 1 family member B1)
- ALDH3A1 (aldehyde dehydrogenase 3 family member A1)
- ALDH1A1 (aldehyde dehydrogenase 1 family member A1)
- ALDH2 (aldehyde dehydrogenase 2 family member)

Further genes annotated to more specific terms (15):
- AKR1B1 (aldo-keto reductase family 1 member B)
- ALDH1L2 (aldehyde dehydrogenase 1 family member L2)
- ALDH1A2 (aldehyde dehydrogenase 1 family member A2)
- ADH5 (alcohol dehydrogenase 5 (class III), chi polypeptide)
- ALDH4A1 (aldehyde dehydrogenase 4 family member A1)
- ALDH5A1 (aldehyde dehydrogenase 5 family member A1)
- RDH11 (retinol dehydrogenase 11)
- ALDH1L1 (aldehyde dehydrogenase 1 family member L1)
- ALDH3B2 (aldehyde dehydrogenase 3 family member B2)
- ALDH3B1 (aldehyde dehydrogenase 3 family member B1)
- ADH4 (alcohol dehydrogenase 4 (class II), pi polypeptide)
- ALDH7A1 (aldehyde dehydrogenase 7 family member A1)
- ALDH9A1 (aldehyde dehydrogenase 9 family member A1)
- ALDH8A1 (aldehyde dehydrogenase 8 family member A1)
- ALDH16A1 (aldehyde dehydrogenase 16 family member A1)

Identifier: GO:0004030
Parent terms: is a oxidoreductase activity, acting on the aldehyde or oxo group of donors, NAD or NADP as acceptor
Child terms with annotated genes: aldehyde dehydrogenase (NAD+) activity (20); L-aminoadipate-semialdehyde dehydrogenase [NAD(P)+] activity (1); aldehyde dehydrogenase (NADP+) activity (1)
